microRNA set: WRN
Species: Homo sapiens
Database: miEAA, miRTarBase mature

microRNAs (49):
hsa-miR-144-3p, hsa-miR-500b-3p, hsa-miR-4709-3p, hsa-miR-7154-3p, hsa-miR-3173-3p, hsa-miR-5003-3p, hsa-miR-128-3p, hsa-miR-4476, hsa-miR-765, hsa-miR-6876-5p, hsa-miR-4717-3p, hsa-miR-329-3p, hsa-miR-4310, hsa-miR-4748, hsa-miR-3664-5p, hsa-miR-4464, hsa-miR-5197-3p, hsa-miR-5089-5p, hsa-miR-6077, hsa-miR-6859-5p, hsa-miR-3125, hsa-miR-7157-5p, hsa-miR-216a-3p, hsa-miR-3928-3p, hsa-miR-6506-5p,
hsa-miR-216b-5p, hsa-miR-4311, hsa-miR-3681-3p, hsa-miR-3916, hsa-miR-3185, hsa-miR-5582-5p, hsa-miR-329-5p, hsa-miR-766-5p, hsa-miR-513c-5p, hsa-miR-4533, hsa-miR-224-5p, hsa-miR-1295b-3p, hsa-miR-3617-3p, hsa-miR-4423-3p, hsa-miR-1252-5p, hsa-miR-619-5p, hsa-miR-6894-5p, hsa-miR-597-5p, hsa-miR-6891-5p, hsa-miR-3622a-5p, hsa-miR-362-3p, hsa-miR-514b-5p, hsa-miR-592, hsa-miR-7847-3p
